GO term: L-isoleucine transmembrane transporter activity
Species: Xenopus tropicalis
Database: Gene Ontology annotations
Description: Enables the transfer of L-isoleucine from one side of a membrane to the other. L-isoleucine is (2R*,3R*)-2-amino-3-methylpentanoic acid.
Identifier: GO:0015188
Parent terms: is a neutral L-amino acid transmembrane transporter activity; is a L-amino acid transmembrane transporter activity; is a branched-chain amino acid transmembrane transporter activity
Aspect: molecular function
Evidence codes: ISS sequence or structural similarity

Genes annotated directly (1):
- slc43a2 (solute carrier family 43 (amino acid system L transporter), member 2): enables, ISS
